Organism: Escherichia coli K-12
Source: Gene Ontology annotations
Aspect: biological process
Evidence codes: IBA biological aspect of ancestor; IDA direct assay; IEA electronic annotation

Genes annotated directly (4):
- gltD (glutamate synthase subunit GltD): involved in, IDA PMID:4565085; IEA
- gltB (glutamate synthase subunit GltB): involved in, IDA PMID:4565085; IEA; IBA
- gdhA (glutamate dehydrogenase): involved in, IBA
- putA (fused DNA-binding transcriptional repressor/proline dehydrogenase/1-pyrroline-5-carboxylate dehydrogenase PutA): involved in, IDA PMID:12009917; IDA PMID:1618807

Complexes and other annotated entities (1):
- Glutamate synthase [NADPH] complex: involved in, IDA PMID:4565085

GO term: L-glutamate biosynthetic process
The chemical reactions and pathways resulting in the formation of L-glutamate, the L enantiomer anion of 2-aminopentanedioic acid.
Identifier: GO:0097054
Synonyms: L-glutamate anabolism; L-glutamate biosynthesis; L-glutamate formation; L-glutamate synthesis
Parent terms: is a glutamate metabolic process; is a glutamate family amino acid biosynthetic process; is a dicarboxylic acid biosynthetic process
